HPO Gene-Disease Associations
Organism: Homo sapiens
Source: Harmonizome
Phenotype-causing gene mutations of human phenotypes from disease knowledgebases

defective dehydrogenation of isovaleryl coa and butyryl coa: ETFA, ETFB, ETFDH
  Isovaleryl CoA is an intermediate product in the catabolism of leucine. Butyryl CoA is an intermediate in fatty acid degradation and in biosynthesis. (Human Phenotype Ontology, HP_0003490)
fructose intolerance: ALDOB
urogenital sinus anomaly: CHRM3, MKKS, SOX9, SRD5A2, SRY
  A rare birth defect in women where the urethra and vagina both open into a common channel. (Human Phenotype Ontology, HP_0100779)
subcortical white matter calcifications: ERCC6
thenar muscle atrophy: BSCL2, GARS1, PLOD3, SLC39A13, SPG11
abnormal oral glucose tolerance: SLC5A1
  A type of Abnormal glucose tolerance observed following administration of an oral bolus of glucose. (Human Phenotype Ontology, HP_0004924)
connective tissue nevi: PTEN, TSC1, TSC2
  Connective tissue nevi are hamartomas in which one or several components of the dermis is altered. (Human Phenotype Ontology, HP_0100898)
apneic episodes precipitated by illness, fatigue, stress: CHAT, PDHA1
  Recurrent episodes of apnea that are precipitated by factors such as illness, fatigue, or stress. (Human Phenotype Ontology, HP_0002872)
progressive calcification of costochondral cartilage: DDR2
progressive vitiligo: NBN
excessive wrinkling of palmar skin: ATP6V0A2, FGFR2, PLOD1, ZNF469
triangular epiphyses: GDF5
abnormal cartilage collagen: COL2A1
  Abnormal morphology of collagen fibers in cartilage. In cartilage, collagen II, actually a collagen II:IX:XI heterofibril, is by far the most important type of collagen. A number of abnormalities may be appreciated by electron micrography or biochemical investigations, including sparse collagen fibers in the cartilage matrix. (Human Phenotype Ontology, HP_0008271)
salt and pepper retinopathy: ERCC8
  Mottling (Spots or blotches with different shades) of the retinal pigment epithelium. (Human Phenotype Ontology, HP_0007814)
generalized clonic seizures: ACSF3, PSAP
  Seizures with regularly repetitive myoclonus, involving the same muscle groups, at a frequency of about 2-3 c/sec. (Human Phenotype Ontology, HP_0011169)
peptic ulcer: AP2S1, APOA1, CISD2, GNA11, MEN1
  An ulcer of the gastrointestinal tract. (Human Phenotype Ontology, HP_0004398)
progressive clavicular acroosteolysis: BANF1, LMNA, ZMPSTE24
  Progressive bone resorption in the distal part of the clavicle. (Human Phenotype Ontology, HP_0000905)
bilateral cryptorchidism: AMH, AMHR2, RIPK4, ZBTB20
  Absence of both testes from the scrotum owing to failure of the testis or testes to descend through the inguinal canal to the testis. (Human Phenotype Ontology, HP_0008689)
patchy palmoplantar keratoderma: GJB3, GJB4
  A focal type of palmoplantar keratoderma in whichonly certain areas of the palms and soles are affected. (Human Phenotype Ontology, HP_0005588)
herpetiform corneal ulceration: TAT
  The presence of one or more dendritic corneal epithelial ulcers characterized by a treelike branching linear pattern with feathery edges and terminal bulbs. Herpetiform corneal ulcers can be identified by fluorescein staining. (Human Phenotype Ontology, HP_0007812)
upper eyelid coloboma: ALX1, FRAS1, FREM2, GRIP1, TCOF1
  A short discontinuity of the margin of the upper eyelid. (Human Phenotype Ontology, HP_0000636)
extrapyramidal muscular rigidity: PRNP
  Muscular rigidity (continuous contraction of muscles with constant resistance to passive movement). (Human Phenotype Ontology, HP_0007076)
limb dysmetria: GBA2, KCNC3, SLC20A2
  A type of dysmetria involving the limbs. (Human Phenotype Ontology, HP_0002406)
progressive macular scarring: RPGR
cervical vertebrae fusion (c5/c6): FGFR2, GDF3
  Fusion of the C5 and C6 cervical vertebrae. (Human Phenotype Ontology, HP_0004635)
abnormal head movements: DLAT, FMR1, GJC2, KIF1C, PLP1, UCHL1
pyramidal skinfold extending from the base to the top of the nails: IRF6
  Pyramidal skinfold extending from the base to the top of the nails is a rare and distinctive anomaly seen in popliteal pterygia syndrome. (Human Phenotype Ontology, HP_0009758)
muscular edema: SCN4A
uncontrolled eye movements: POMGNT1
congenital kyphoscoliosis: FBN2
